Transcription factor: ZNF735 (zinc finger protein 735)
Species: Homo sapiens
Database: ChEA3 tissue library, prostate
Content: genes co-expressed with the factor in samples of this tissue

Co-expressed genes (300):
DOCK11P1, MTCYBP5, MTCYBP24, OR10X1, ZNF733P, TAAR9, OR10A7, AC009541.1, OR5M4P, RP11-572H4.1, OR10R3P, OR1I1, OR4A19P, OR4A42P, RP11-204E4.4, SPATA31D1, ZNF479, OR7A1P, ANKRD26P3, OR7A10, RP11-10F11.2, OR5J1P, PRAMEF31P, MTCYBP19, OR4B1,
MTCO1P51, RP11-740C1.2, AC000374.1, NPVF, MTND5P7, MTND2P4, OR4A47, NEUROD4, SLC20A1P2, EIF4HP1, MTCYBP20, SKINT1L, OR6K6, OR2F1, OR10Z1, EI24P4, OR4K6P, RP11-321E2.2, OR2B3, GABRA6, UGT8, OR4K11P, OR2J1, DDX43P1, DNAJA1P1,
OR52Z1, TEX19, PKP4P1, OR4M1, OR4C2P, OR5W1P, OR4A4P, NPAP1P6, RP11-359H18.2, OR7G2, RP11-344L13.1, CTA-369K23.1, OR6Y1, OR8U1, GRPEL2P3, KIR2DS2, RP11-146P2.1, AC016908.1, TNP2, MTND1P2, FRG2LP, OR4A8, RP4-630C24.1, OR10R2, RBPJP7,
MTND4P5, RP11-375N15.1, RP11-101E19.7, ELL2P4, RP11-1217F2.18, OR5BC1P, REG1CP, KIR2DL2, NPM1P27, ICE2P2, RP11-313I2.5, BIN2P2, RP11-498M14.1, ZNF736P11Y, OR8J3, MTCO1P47, OR1S1, OR10T1P, CTB-95D12.1, OR8H2, SLC20A1P3, NMNAT1P5, OR7G1, RP5-998G20.1, RHEBP2,
RP11-185N2.1, AIFM1P1, FTH1P9, GARIN3, OR7E19P, OR14C36, OR2T27, OR4S2, OR6C7P, OR4C7P, ACTR3BP5, SSX2, RP11-561N12.2, OR4A46P, CLEC2A, OR10K1, CYCSP41, OR1J4, GRM8, WWP1P1, OR4H12P, ST8SIA3, CTC-457E21.4, ZNF971P, SMPD4P2,
RP11-745K9.2, RP11-49K24.6, AGGF1P7, SS18L2P1, HYAL6P, RPL36A-HNRNPH2, PPIAP27, CTC-327F10.1, RP4-576H24.2, UBDP1, IFNA16, GPR139, GOLGA8CP, GOLGA8F, OR5BS1, CUL1P1, PRAMEF30P, RP1-31B8.1, CETN3, OR10J9P, OR6T1, ANKRD26P1, RP11-757O6.7, WDR87, RP11-1217F2.21,
SSX2B, OR1D3P, RP11-10E6.1, RP11-414H17.2, RP11-14C10.2, RP11-25J3.2, RP11-234B24.5, SOCS5P3, KIF4B, MC2R, KIR3DP1, PABPC1P6, OR10P1, KIR3DS1, OR5T2, VN1R33P, FGF4, MAPK9, ZNF734P, OR10K2, OR4T1P, MAPKAPK5P1, DDX10P2, OR8I2, RP11-583F24.6,
PRNT, NDUFA5, RP11-1030E3.2, BRIX1P1, OR8D4, XTBD1P3, SLC6A6P1, RP11-397G17.1, DEFB121, RP13-977E11.1, CCT8L2, ZNF676, CTAGE12P, CUBNP1, OR11H1, RP11-8L8.1, DEFB125, TAAR2, RP11-25D10.1, WDR72, OR5D16, SPATA31A1, OR5M5P, TRAF6P1, SPATA31D2P,
RP11-813B8.1, RP11-75A9.1, OR5K1, AC092646.1, OR5M9, ZNF729, ZNF492, OR6C4, C10orf120, OR5D13, RBM8A, SPAM1, DEFB106B, OR2J2, ACTR6P1, RP11-629P16.1, OR4K7P, AC010091.1, RP11-23A22.1, WDR41, FTLP13, KRTAP10-6, CTD-2356P16.6, CTD-2516K3.3, WFDC9,
OR7A3P, OR5T3, REXO1L1P, OR10D4P, OR10J5, MTCO3P28, CLEC6A, YRDCP3, REXO1L8P, SIGLEC21P, AC005255.6, RP11-583F24.5, OR4C15, VN1R38P, RP11-1E11.2, OR7H1P, SP3P, NTF6G, MTCO2P7, OR10C1, RP11-404J24.1, GS1-466O4.3, OR5D14, FERRY3, MAGEA13P,
NEDD8-MDP1, LRTM3, RP11-296C13.1, OR2M7, CTAGE1, RP11-174C7.1, CTC-360J11.5, RPL35AP18, CTD-2287O16.1, RP11-151H2.1, BUD31P1, VN1R3, OR4A41P, DDX53, AP000244.11, RP11-215I16.1, TAS2R16, RP11-118H4.3, AP000445.1, OR1G1, FAM3C2P, GABRA1, DAO, VN1R25P, RIMBP3,
OR8U8, RP11-101E19.8, OR4A7P, BNIP3P19, CHRM2, KRTAP9-2, RP11-1082I11.2, TRBV7-1, OR6C1, EIF4EP4, EIF3IP1, RP11-453D21.1, CACYBPP2, C11orf87, RP11-353J17.3, OR9A4, OR6P1, AC007395.4, RP11-399F4.1, TOMM22P3, IQCB2P, RP11-963H1.1, RP11-158C21.3, AC005255.5, MTND2P13
